Hcfc1 (host cell factor C1) (part 1 of 4)
Mus musculus, TFLink, small- and large-scale evidence

Targets (11132):
1110004F10Rik, 1500011B03Rik, 1600014C23Rik, 1700001O22Rik, 1700010I14Rik, 1700020L13Rik, 1700056E22Rik, 1700064H15Rik, 1700069L16Rik, 1810010H24Rik, 1810024B03Rik, 1810049J17Rik, 1810062G17Rik, 2010109A12Rik, 2010315B03Rik, 2200002J24Rik, 2210016L21Rik, 2210418O10Rik, 2310009B15Rik, 2310022A10Rik, 2310033P09Rik, 2310057M21Rik, 2310061I04Rik, 2410002F23Rik, 2510039O18Rik,
2610008E11Rik, 2610021A01Rik, 2610318N02Rik, 2700049A03Rik, 2810021J22Rik, 2810408A11Rik, 3110001I22Rik, 3110070M22Rik, 3300002I08Rik, 3830403N18Rik, 4833439L19Rik, 4930447C04Rik, 4930469K13Rik, 4930503L19Rik, 4930519G04Rik, 4930519P11Rik, 4930522L14Rik, 4930524J08Rik, 4930544D05Rik, 4930553M12Rik, 4930558K02Rik, 4931422A03Rik, 4933406P04Rik, 4933408J17Rik, 4933424G06Rik,
4933427D14Rik, 4933430I17Rik, 5730522E02Rik, 6030452D12Rik, 6430548M08Rik, 6430550D23Rik, 6820408C15Rik, 9030612E09Rik, 9130213A22Rik, 9130230L23Rik, 9430015G10Rik, 9530068E07Rik, 9930111J21Rik2, A130057D12Rik, A230052G05Rik, A330017A19Rik, A430033K04Rik, A4galt, A530084C06Rik, A630001G21Rik, A730015C16Rik, A730061H03Rik, A830005F24Rik, A930002H24Rik, A930003A15Rik,
A930009A15Rik, A930033H14Rik, AA474408, Aaas, Aacs, Aagab, Aak1, Aamdc, Aamp, Aar2, Aars1, Aars2, Aarsd1, Aasdh, Aasdhppt, Aatf, Aatk, AB124611, Abat, Abca1, Abca14, Abca17, Abca2, Abca3, Abca5,
Abca7, Abcb10, Abcb1b, Abcb4, Abcb7, Abcb8, Abcc1, Abcc10, Abcc4, Abcc5, Abcc8, Abcc9, Abcd1, Abcd3, Abcd4, Abce1, Abcf1, Abcf2, Abcf3, Abcg1, Abcg2, Abhd10, Abhd11, Abhd12, Abhd13,
Abhd14a, Abhd14b, Abhd15, Abhd16a, Abhd17a, Abhd17b, Abhd17c, Abhd18, Abhd2, Abhd4, Abhd5, Abhd6, Abhd8, Abi1, Abi2, Abi3, Abitram, Abl1, Abl2, Ablim2, Ablim3, Abr, Abracl, Abraxas1, Abraxas2,
Abt1, Abtb1, Abtb2, Abtb3, Acaa1a, Acaa2, Acaca, Acacb, Acad10, Acad11, Acad12, Acad8, Acad9, Acadm, Acads, Acadsb, Acadvl, Acan, Acap2, Acap3, Acat1, Acat2, Acbd3, Acbd4, Acbd5,
Acbd6, Acbd7, Accs, Acd, Ace, Acer2, Acer3, Ache, Acin1, Acly, Aco1, Aco2, Acot13, Acot2, Acot7, Acot8, Acot9, Acox1, Acox3, Acp1, Acp2, Acp5, Acp6, Acsf2, Acsf3,
Acsl3, Acsl4, Acsl6, Acss2, Acss3, Actb, Actg1, Actl6a, Actn1, Actn3, Actn4, Actr10, Actr1a, Actr1b, Actr2, Actr3, Actr3b, Actr6, Actr8, Acvr1, Acvr1b, Acvr2a, Acvr2b, Acy1, Acy3,
Acyp1, Adad1, Adam10, Adam11, Adam15, Adam17, Adam19, Adam22, Adam23, Adam3, Adam33, Adam8, Adam9, Adamts1, Adamts10, Adamts18, Adamts19, Adamts3, Adamts6, Adamts8, Adamts9, Adamtsl3, Adamtsl4, Adamtsl5, Adap1,
Adap2, Adar, Adarb1, Adat1, Adat3, Adck1, Adck2, Adck5, Adcy3, Adcy7, Adcy8, Adcy9, Add1, Add3, Adgb, Adgra1, Adgrb1, Adgrb3, Adgre5, Adgrg6, Adgrl1, Adgrl3, Adh5, Adipor1, Adipor2,
Adk, Adnp, Adnp2, Ado, Adora1, Adora2b, Adpgk, Adprh, Adprm, Adprs, Adra2b, Adrb2, Adrm1, Adss2, Adtrp, Aebp2, Aen, Afap1l2, Afdn, Aff1, Aff4, Afg1l, Afg2a, Afg3l1, Afg3l2,
Afmid, Aftph, Aga, Agap1, Agap3, Agbl3, Agbl5, Agfg1, Agfg2, Aggf1, Agk, Agl, Ago1, Ago2, Ago3, Agpat1, Agpat2, Agpat3, Agpat4, Agpat5, Agps, Agrn, Agrp, Agtpbp1, Agtrap,
Ahctf1, Ahcy, Ahcyl1, Ahcyl2, Ahdc1, Ahi1, Ahnak, Ahsa1, Ahsa2, AI854703, AI987944, Aida, Aif1l, Aifm1, Aifm2, Aim2, Aimp1, Aimp2, Aip, Airim, Ajm1, Ak2, Ak3, Ak6, Ak8,
Ak9, Akain1, Akap1, Akap10, Akap11, Akap13, Akap5, Akap7, Akap8, Akap8l, Akap9, Akip1, Akirin1, Akirin2, Akna, Akr1a1, Akr1b1, Akr1b10, Akr1c12, Akr1c13, Akr1e1, Akr7a5, Akt1, Akt1s1, Akt2,
Akt3, Aktip, Alad, Alas1, Alcam, Aldh16a1, Aldh18a1, Aldh1a2, Aldh2, Aldh3a2, Aldh4a1, Aldh5a1, Aldh6a1, Aldh7a1, Aldh8a1, Aldh9a1, Aldoa, Alg1, Alg10, Alg11, Alg12, Alg13, Alg14, Alg2, Alg3,
Alg5, Alg6, Alg8, Alg9, Alkbh1, Alkbh2, Alkbh3, Alkbh4, Alkbh5, Alkbh6, Alkbh7, Alkbh8, Alms1, Alox12b, Alox5ap, Aloxe3, Als2, Als2cl, Alyref, Alyref2, Amacr, Ambra1, Amd1, Amdhd1, Amdhd2,
Amer1, Amer3, Amfr, Amigo3, Ammecr1, Ammecr1l, Amn1, Amotl1, Amotl2, Ampd2, Ampd3, Amt, Amz1, Amz2, Anapc1, Anapc10, Anapc11, Anapc13, Anapc15, Anapc16, Anapc2, Anapc4, Anapc5, Anapc7, Angel1,
Angel2, Angptl4, Ank, Ank1, Ank2, Ank3, Ankfy1, Ankhd1, Ankib1, Ankle1, Ankle2, Ankmy2, Ankra2, Ankrd10, Ankrd12, Ankrd13a, Ankrd13b, Ankrd13c, Ankrd13d, Ankrd16, Ankrd17, Ankrd24, Ankrd27, Ankrd28, Ankrd35,
Ankrd37, Ankrd39, Ankrd40, Ankrd42, Ankrd44, Ankrd46, Ankrd50, Ankrd52, Ankrd54, Ankrd6, Ankrd60, Ankrd9, Anks1, Anks1b, Anks3, Ankzf1, Anln, Ano10, Ano2, Ano4, Ano6, Ano7, Ano8, Anp32a, Anp32b,
Anp32e, Anpep, Antkmt, Anxa11, Anxa2, Anxa2r2, Anxa4, Anxa5, Anxa6, Aoah, Ap1ar, Ap1b1, Ap1g1, Ap1g2, Ap1m1, Ap1s1, Ap1s2, Ap2a1, Ap2a2, Ap2b1, Ap2m1, Ap2s1, Ap3b1, Ap3d1, Ap3m1,
Ap3m2, Ap3s1, Ap3s2, Ap4b1, Ap4e1, Ap4m1, Ap5b1, Ap5m1, Ap5s1, Ap5z1, Apaf1, Apba1, Apba3, Apbb1ip, Apbb2, Apbb3, Apc, Apc2, Apeh, Apex1, Apex2, Aph1a, Aph1b, Api5, Apip,
Aplf, Aplp1, Aplp2, Apmap, Apobec1, Apobec3, Apobr, Apoo, Apool, App, Appbp2, Appl1, Appl2, Aprt, Aptx, Aqp9, Aqr, Araf, Arap1, Arap2, Arb2a, Arcn1, Arel1, Arf1, Arf2,
Arf3, Arf4, Arf5, Arf6, Arfgap1, Arfgap2, Arfgap3, Arfgef1, Arfgef2, Arfip1, Arfip2, Arfrp1, Arg1, Arglu1, Arhgap1, Arhgap10, Arhgap11a, Arhgap12, Arhgap15, Arhgap17, Arhgap18, Arhgap19, Arhgap20, Arhgap21, Arhgap22,
Arhgap23, Arhgap24, Arhgap25, Arhgap26, Arhgap27, Arhgap28, Arhgap29, Arhgap30, Arhgap31, Arhgap33, Arhgap35, Arhgap39, Arhgap4, Arhgap44, Arhgap45, Arhgap9, Arhgdia, Arhgdib, Arhgef1, Arhgef10, Arhgef10l, Arhgef11, Arhgef12, Arhgef16, Arhgef18,
Arhgef19, Arhgef2, Arhgef28, Arhgef37, Arhgef39, Arhgef40, Arhgef7, Arhgef9, Arid1a, Arid1b, Arid2, Arid3a, Arid3b, Arid3c, Arid4a, Arid4b, Arid5a, Arih1, Arih2, Ark2c, Ark2n, Arl1, Arl10, Arl13b, Arl14ep,
Arl15, Arl16, Arl2, Arl2bp, Arl3, Arl4a, Arl4c, Arl5a, Arl5b, Arl5c, Arl6, Arl6ip1, Arl6ip4, Arl6ip5, Arl6ip6, Arl8a, Arl8b, Armc1, Armc10, Armc5, Armc6, Armc7, Armc8, Armc9, Armcx5,
Armh3, Arnt, Arpc1a, Arpc1b, Arpc2, Arpc3, Arpc4, Arpc5, Arpc5l, Arpin, Arpp19, Arrb1, Arrb2, Arrdc1, Arrdc2, Arrdc3, Arrdc4, Arsa, Arsg, Arsk, Arv1, Arvcf, As3mt, Asah1, Asap1,
Asap2, Asb1, Asb13, Asb15, Asb3, Asb6, Asb7, Asb8, Ascc1, Ascc2, Ascc3, Ascl4, Asf1a, Asf1b, Asgr1, Ash1l, Ash2l, Asic1, Asic3, Asic4, Asl, Asns, Asnsd1, Asph, Asphd1,
Asphd2, Aspm, Aspscr1, Asrgl1, Ass1, Aste1, Asxl1, Asxl2, Asxl3, Atad1, Atad2, Atad2b, Atad3a, Atad5, Atat1, Ate1, Atf1, Atf2, Atf3, Atf4, Atf5, Atf6, Atf6b, Atf7, Atf7ip,
Atg10, Atg101, Atg12, Atg13, Atg14, Atg16l1, Atg16l2, Atg2a, Atg2b, Atg3, Atg4a, Atg4b, Atg4c, Atg4d, Atg5, Atg7, Atg9a, Atic, Atl1, Atl2, Atl3, Atm, Atmin, Atn1, Atoh8,
Atosa, Atosb, Atox1, Atp10d, Atp11b, Atp11c, Atp13a1, Atp13a2, Atp13a3, Atp1a1, Atp1a2, Atp1a3, Atp1b1, Atp1b2, Atp1b3, Atp23, Atp2a2, Atp2a3, Atp2b1, Atp2b2, Atp2b4, Atp2c1, Atp2c2, Atp4a, Atp5f1a,
Atp5f1b, Atp5f1c, Atp5f1d, Atp5f1e, Atp5if1, Atp5mc1, Atp5mc2, Atp5mc3, Atp5me, Atp5mf, Atp5mg, Atp5mj, Atp5mk, Atp5pb, Atp5pd, Atp5pf, Atp5po, Atp6ap1, Atp6ap2, Atp6v0a1, Atp6v0a2, Atp6v0b, Atp6v0c, Atp6v0d1, Atp6v0e,
Atp6v1a, Atp6v1b2, Atp6v1c1, Atp6v1d, Atp6v1e1, Atp6v1f, Atp6v1g2, Atp6v1h, Atp7a, Atp7b, Atp8a1, Atp8b2, Atp8b4, Atp8b5, Atp9b, Atpaf1, Atpaf2, Atpsckmt, Atr, Atraid, Atrip, Atrn, Atrnl1, Atrx, Atxn1,
Atxn10, Atxn1l, Atxn2, Atxn2l, Atxn3, Atxn7, Atxn7l1, Atxn7l2, Atxn7l3, Atxn7l3b, AU040320, AU041133, Auh, Aunip, Aup1, Aurka, Aurkaip1, Aurkb, Auts2, Avil, Avl9, Avpi1, AW146154, AW554918, Axdnd1,
Axin1, Axin2, AY074887, Azi2, Azin1, Azin2, B230217C12Rik, B230307C23Rik, B2m, B3galnt2, B3galt1, B3galt4, B3galt6, B3gat3, B3glct, B3gnt7, B430305J03Rik, B4galnt1, B4galnt3, B4galnt4, B4galt1, B4galt2, B4galt3, B4galt4, B4galt5,
B4galt7, B4gat1, B930094E09Rik, B9d1, B9d2, Babam1, Babam2, Bacc1, Bace1, Bach1, Bach2, Bad, Bag1, Bag2, Bag3, Bag4, Bag5, Bag6, Bahcc1, Bahd1, Baiap2, Baiap2l1, Bak1, Bambi, Banf1,
Bank1, Banp, Bap1, Bard1, Barhl1, Barhl2, Barx2, Batf, Batf2, Bax, Baz1a, Baz1b, Baz2a, Baz2b, BB014433, Bbc3, Bbip1, Bbof1, Bbs1, Bbs10, Bbs12, Bbs4, Bbs5, Bbs7, Bbs9,
Bbx, BC024978, BC025920, BC034090, BC035044, BC049762, BC051142, BC106179, Bcam, Bcan, Bcap29, Bcap31, Bcar1, Bcar3, Bcas2, Bcas3, Bcat2, Bccip, Bcdin3d, Bckdha, Bckdhb, Bckdk, Bcl10, Bcl11a, Bcl2,
Bcl2a1b, Bcl2l1, Bcl2l11, Bcl2l12, Bcl2l13, Bcl2l2, Bcl3, Bcl6, Bcl6b, Bcl7a, Bcl7b, Bcl7c, Bcl9, Bcl9l, Bclaf1, Bclaf3, Bcor, Bcorl1, Bcr, Bcs1l, Bdh1, Bdh2, Bdnf, Bdp1, Becn1,
Bend5, Bend6, Bend7, Best1, Bet1, Bet1l, Bfar, Bhlhb9, Bhlhe40, Bhlhe41, Bicd2, Bicdl1, Bid, Bin1, Bin2, Bin3, Birc2, Birc3, Birc5, Birc6, Bivm, Blcap, Blm, Blmh, Bloc1s1,
Bloc1s2, Bloc1s3, Bloc1s4, Bloc1s5, Bloc1s6, Bltp1, Bltp3a, Bltp3b, Blvra, Blvrb, Blzf1, Bmal1, Bmal2, Bmf, Bmi1, Bmp1, Bmp2k, Bmp4, Bmper, Bmpr1a, Bmpr1b, Bmpr2, Bms1, Bmyc, Bnc2,
Bnip1, Bnip2, Bnip3, Bnip3l, Bod1, Bod1l, Bok, Bola1, Bola2, Bola3, Boll, Bop1, Bora, Borcs5, Borcs6, Borcs7, Borcs8, Bpgm, Bphl, Bpi, Bpnt1, Bpnt2, Bptf, Braf, Brap,
Brat1, Brca1, Brca2, Brcc3, Brd1, Brd10, Brd2, Brd3, Brd4, Brd7, Brd8, Brd9, Brdt, Brf1, Brf2, Bri3, Bri3bp, Brinp2, Brip1, Brix1, Brk1, Brme1, Brms1, Brms1l, Brox,
Brpf1, Brpf3, Brsk1, Brsk2, Brwd1, Brwd3, Bscl2, Bsdc1, Bsg, Bsn, Bspry, Bst2, Btaf1, Btbd1, Btbd10, Btbd16, Btbd19, Btbd2, Btbd6, Btbd7, Btbd8, Btbd9, Btd, Btf3, Btf3l4,
Btg1, Btg2, Btg3, Btk, Btrc, Bub1, Bub1b, Bub3, Bud13, Bud23, Bud31, Bysl, Bzw1, Bzw2, C1d, C1galt1, C1qbp, C1qc, C1ql4, C1qtnf1, C1qtnf2, C1rb, C1rl, C2, C2cd2,
C2cd2l, C2cd3, C2cd4c, C2cd5, C3, C5ar2, C730034F03Rik, C8g, C9, Ca11, Ca2, Ca7, Ca9, Caap1, Cab39, Cab39l, Cabin1, Cables2, Cabp1, Cabp7, Cabyr, Cacfd1, Cachd1, Cacna1b, Cacna1h,
Cacna2d2, Cacna2d3, Cacnb1, Cacnb2, Cacnb3, Cacnb4, Cacng2, Cacng3, Cactin, Cacul1, Cacybp, Cad, Cage1, Calb1, Calcoco1, Calcr, Calcrl, Calhm2, Calm1, Calm2, Calm3, Calml4, Calr, Calr3, Calu,
Camk1d, Camk2b, Camk2d, Camk2g, Camk2n2, Camkk1, Camkk2, Camkmt, Caml, Camsap2, Camta1, Camta2, Cand1, Cand2, Cant1, Canx, Cap1, Cap2, Capn1, Capn10, Capn15, Capn2, Capn7, Capns1, Caprin1,
Caprin2, Capza1, Capza2, Capzb, Card10, Card19, Card9, Carf, Carhsp1, Carinh, Carm1, Carmil1, Carmil3, Carnmt1, Cars1, Cars2, Casc3, Casd1, Cask, Caskin2, Casp1, Casp2, Casp3, Casp6, Casp7,
Casp8, Casp8ap2, Casp9, Cast, Castor2, Casz1, Catip, Catsper2, Catsperd, Catspere2, Catsperg1, Cav2, Cavin3, Cbarp, Cbfa2t2, Cbfb, Cbl, Cblb, Cblc, Cbll1, Cbln1, Cbln3, Cbr1, Cbr4, Cbs,
Cbx1, Cbx2, Cbx4, Cbx5, Cbx6, Cbx7, Cbx8, Cby1, Cc2d1a, Cc2d1b, Ccar1, Ccar2, Ccbe1, Ccdc102a, Ccdc107, Ccdc116, Ccdc117, Ccdc12, Ccdc122, Ccdc124, Ccdc126, Ccdc127, Ccdc134, Ccdc136, Ccdc137,
Ccdc138, Ccdc14, Ccdc146, Ccdc15, Ccdc150, Ccdc157, Ccdc158, Ccdc159, Ccdc163, Ccdc167, Ccdc17, Ccdc170, Ccdc174, Ccdc18, Ccdc180, Ccdc181, Ccdc186, Ccdc191, Ccdc22, Ccdc25, Ccdc28a, Ccdc28b, Ccdc30, Ccdc32, Ccdc34,
Ccdc38, Ccdc39, Ccdc40, Ccdc43, Ccdc47, Ccdc50, Ccdc51, Ccdc57, Ccdc59, Ccdc6, Ccdc61, Ccdc62, Ccdc63, Ccdc66, Ccdc71, Ccdc73, Ccdc74a, Ccdc77, Ccdc78, Ccdc85b, Ccdc85c, Ccdc86, Ccdc87, Ccdc88a, Ccdc88b,
Ccdc88c, Ccdc9, Ccdc90b, Ccdc91, Ccdc92, Ccdc92b, Ccdc93, Ccdc97, Cchcr1, Ccl2, Ccl24, Ccl25, Ccl27a, Ccl4, Ccl9, Ccm2, Ccn1, Ccna1, Ccna2, Ccnb1, Ccnb2, Ccnc, Ccnd1, Ccnd2, Ccnd3,
Ccndbp1, Ccne1, Ccne2, Ccnf, Ccng1, Ccng2, Ccnh, Ccni, Ccnj, Ccnjl, Ccnk, Ccnl1, Ccnl2, Ccno, Ccnq, Ccnt1, Ccnt2, Ccny, Ccnyl1, Ccp110, Ccpg1, Ccr3, Ccr5, Ccs, Ccsap,
Ccser1, Ccser2, Cct2, Cct3, Cct4, Cct5, Cct6b, Cct7, Cct8, Ccz1, Cd14, Cd151, Cd164, Cd180, Cd19, Cd1d1, Cd244a, Cd248, Cd274, Cd276, Cd2ap, Cd2bp2, Cd300lb, Cd300ld3, Cd300lf,
Cd302, Cd320, Cd33, Cd36, Cd37, Cd44, Cd46, Cd47, Cd48, Cd5, Cd53, Cd55, Cd63, Cd68, Cd69, Cd70, Cd72, Cd74, Cd80, Cd81, Cd82, Cd83, Cd84, Cda, Cdadc1,
Cdan1, Cdc123, Cdc14a, Cdc14b, Cdc16, Cdc20, Cdc20b, Cdc23, Cdc25a, Cdc25b, Cdc25c, Cdc26, Cdc27, Cdc34, Cdc37, Cdc37l1, Cdc40, Cdc42, Cdc42bpa, Cdc42bpb, Cdc42bpg, Cdc42ep3, Cdc42ep4, Cdc42se1, Cdc42se2,
Cdc45, Cdc50a, Cdc6, Cdc7, Cdc73, Cdca2, Cdca3, Cdca4, Cdca5, Cdca7, Cdca7l, Cdca8, Cdh1, Cdh11, Cdh2, Cdh23, Cdh24, Cdh4, Cdin1, Cdip1, Cdipt, Cdiptos, Cdk1, Cdk10, Cdk11b,
Cdk12, Cdk13, Cdk14, Cdk16, Cdk17, Cdk18, Cdk19, Cdk2, Cdk20, Cdk2ap1, Cdk2ap2, Cdk4, Cdk5, Cdk5r1, Cdk5rap1, Cdk5rap2, Cdk5rap3, Cdk6, Cdk7, Cdk8, Cdk9, Cdkal1, Cdkl2, Cdkl3, Cdkl4,
Cdkl5, Cdkn1a, Cdkn1b, Cdkn1c, Cdkn2a, Cdkn2aip, Cdkn2b, Cdkn2c, Cdkn2d, Cdkn3, Cdnf, Cdon, Cdpf1, Cdr2, Cdr2l, Cds1, Cds2, Cdt1, Cdv3, Cdyl, Cebpa, Cebpd, Cebpg, Cebpz, Cebpzos,
Cecr2, Celf1, Celf2, Celf3, Celf5, Celf6, Celsr2, Celsr3, Cemip, Cemip2, Cenatac, Cend1, Cenpa, Cenpb, Cenpc1, Cenpe, Cenpf, Cenph, Cenpi, Cenpk, Cenpl, Cenpm, Cenpn, Cenpo, Cenpp,
Cenpq, Cenps, Cenpt, Cenpu, Cenpv, Cenpw, Cenpx, Cep104, Cep112, Cep120, Cep126, Cep128, Cep131, Cep152, Cep162, Cep164, Cep170, Cep170b, Cep19, Cep192, Cep20, Cep250, Cep290, Cep295, Cep350,
Cep41, Cep43, Cep44, Cep55, Cep57, Cep57l1, Cep63, Cep68, Cep70, Cep72, Cep76, Cep78, Cep83, Cep85, Cep89, Cep95, Cep97, Cept1, Cercam, Cerkl, Cers1, Cers2, Cers5, Cers6, Cert1,
Ces2g, Cetn2, Cetn3, Cetn4, Cfap100, Cfap119, Cfap126, Cfap184, Cfap20, Cfap20dc, Cfap210, Cfap221, Cfap298, Cfap299, Cfap36, Cfap410, Cfap44, Cfap45, Cfap46, Cfap52, Cfap53, Cfap54, Cfap57, Cfap61, Cfap65,
Cfap69, Cfap70, Cfap74, Cfap77, Cfap97, Cfap97d1, Cfdp1, Cfl1, Cfl2, Cflar, Cgas, Cggbp1, Cgn, Cgnl1, Cgrrf1, Chac2, Chaf1a, Chaf1b, Champ1, Chchd1, Chchd2, Chchd2l2, Chchd3, Chchd4, Chchd5,
Chchd6, Chchd7, Chd1, Chd2, Chd4, Chd6, Chd7, Chd8, Chd9, Chdh, Chek1, Chek2, Cherp, Chfr, Chic2, Chid1, Chka, Chkb, Chm, Chmp1a, Chmp1b2, Chmp2a, Chmp2b, Chmp3, Chmp4b,
Chmp5, Chmp6, Chmp7, Chn1, Chn2, Chordc1, Chp1, Chpf, Chpf2, Chpt1, Chrac1, Chrd, Chrdl2, Chrm3, Chrna4, Chrna7, Chst10, Chst11, Chst12, Chst14, Chst2, Chst5, Chst8, Chsy1, Chtf18,
Chtf8, Chtop, Chuk, Churc1, Ciao1, Ciao2a, Ciao2b, Ciao3, Ciapin1, Ciart, Cib1, Cib2, Cibar1, Cic, Cideb, Cilk1, Cilp2, Cinp, Cip2a, Cipc, Cirbp, Cirsr, Cisd2, Cisd3, Cish,
Cit, Cited2, Ciz1, Ckap2, Ckap2l, Ckap5, Cklf, Cks1b, Cks2, Clasp1, Clasrp, Clba1, Clcc1, Clcf1, Clcn1, Clcn2, Clcn3, Clcn4, Clcn5, Clcn6, Clcn7, Clcnkb, Cldn12, Cldn23, Cldnd1,
Clec10a, Clec16a, Clec2d, Clec4a3, Clec4a4, Clec4e, Clhc1, Clic1, Clic4, Clic5, Clint1, Clip1, Clip2, Clk1, Clk2, Clk3, Clk4, Cln3, Cln5, Cln6, Cln8, Clns1a, Clock, Clp1, Clpb,
Clpp, Clptm1, Clptm1l, Clpx, Clspn, Clstn1, Clstn2, Clstn3, Clta, Cltb, Cltc, Cluh, Clvs2, Cmas, Cmc1, Cmc2, Cmc4, Cmip, Cmpk1, Cmpk2, Cmss1, Cmtm3, Cmtm6, Cmtm8, Cmtr1,
Cmtr2, Cmya5, CN725425, Cnbd2, Cnbp, Cndp2, Cnep1r1, Cnih1, Cnih4, Cnksr3, Cnn3, Cnnm1, Cnnm2, Cnnm3, Cnnm4, Cnot1, Cnot10, Cnot11, Cnot12, Cnot2, Cnot3, Cnot4, Cnot6, Cnot6l, Cnot7,
Cnot8, Cnot9, Cnp, Cnppd1, Cnpy2, Cnpy3, Cnr2, Cnst, Cntd1, Cntln, Cntn2, Cntnap2, Cntnap3, Cntrl, Cntrob, Coa3, Coa4, Coa5, Coa6, Coa7, Coa8, Coasy, Cobll1, Coch, Cog1,
Cog2, Cog3, Cog4, Cog5, Cog6, Cog7, Cog8, Coil, Col13a1, Col15a1, Col18a1, Col1a1, Col23a1, Col26a1, Col6a2, Col9a3, Colec12, Colgalt1, Commd1, Commd10, Commd1b, Commd2, Commd3, Commd4, Commd5,
Commd6, Commd7, Commd8, Commd9, Comt, Comtd1, Cop1, Copa, Copb1, Copb2, Cope, Copg1, Copg2, Coprs, Cops2, Cops4, Cops5, Cops6, Cops7a, Cops7b, Cops8, Cops9, Copz1, Copz2, Coq10b,
Coq2, Coq3, Coq4, Coq5, Coq6, Coq7, Coq8a, Coq8b, Coq9, Coro1a, Coro1b, Coro1c, Coro2a, Coro2b, Coro6, Coro7, Cotl1, Cox10, Cox11, Cox14, Cox15, Cox16, Cox17, Cox18, Cox19,
Cox20, Cox4i1, Cox5a, Cox5b, Cox5b-ps, Cox6a1, Cox6b1, Cox6c, Cox7a1, Cox7a2, Cox7a2l, Cox7b, Cox7c, Cox8a, Coxfa4, Cp, Cpap, Cpd, Cpeb2, Cpeb3, Cpeb4, Cplane1, Cplx3, Cpm, Cpne1,
Cpne3, Cpox, Cpq, Cpsf1, Cpsf2, Cpsf3, Cpsf4, Cpsf6, Cpsf7, Cpt1a, Cpt2, Cptp, Cpxm1, Cpz, Cr1l, Cracd, Cracdl, Cracr2a, Cracr2b, Cradd, Cramp1, Crat, Crbn, Crcp, Creb1,
Creb3, Creb3l2, Creb5, Crebl2, Crebrf, Crebzf, Creg1, Creld1, Creld2, Crem, Crhr1, Crhr2, Crim1, Crip1, Crip2, Cript, Crk, Crkl, Crlf1, Crlf2, Crlf3, Crls1, Crmp1, Crnkl1, Crocc,
Crot, Crtap, Crtc1, Crtc2, Cry1, Cry2, Crybg1, Crybg2, Cryl1, Cryz, Cryzl1, Cryzl2, Cs, Csde1, Cse1l, Csf1, Csf2rb, Csf3r, Csgalnact1, Csgalnact2, Csk, Csnk1a1, Csnk1d, Csnk1e, Csnk1g1,
Csnk1g2, Csnk1g3, Csnk2a1, Csnk2a2, Csnk2b, Cspg5, Cspp1, Csrnp1, Csrnp2, Csrp1, Csrp2, Cst3, Cst7, Cstad, Cstb, Cstdc2, Cstf1, Cstf2, Cstf2t, Cstf3, Ctbp1, Ctbp2, Ctbs, Ctc1, Ctcf,
Ctcfl, Ctdnep1, Ctdp1, Ctdsp1, Ctdsp2, Ctdspl, Ctdspl2, Ctf1, Cth, Ctif, Ctnna1, Ctnna2, Ctnna3, Ctnnb1, Ctnnbip1, Ctnnbl1, Ctnnd1, Ctns, Ctps1, Ctr9, Ctsa, Ctsb, Ctsc, Ctsd, Ctse,
Ctsh, Ctsl, Ctss, Ctsz, Cttn, Cttnbp2nl, Ctu1, Ctu2, Cuedc1, Cuedc2, Cul1, Cul2, Cul3, Cul4a, Cul4b, Cul5, Cul7, Cul9, Cuta, Cutc, Cux1, Cux2, Cwc15, Cwc22, Cwc25,
Cwc27, Cwf19l1, Cwf19l2, Cxcl16, Cxxc1, Cxxc4, Cxxc5, Cyb561, Cyb561a3, Cyb561d1, Cyb561d2, Cyb5a, Cyb5b, Cyb5d1, Cyb5d2, Cyb5r1, Cyb5r3, Cyb5r4, Cyb5rl, Cyba, Cybc1, Cybrd1, Cyc1, Cycs, Cyfip1,
Cyhr1, Cyld, Cyp1a2, Cyp20a1, Cyp21a1, Cyp27a1, Cyp2r1, Cyp2u1, Cyp2w1, Cyp39a1, Cyp4f13, Cyp4f16, Cyp4v3, Cyp51, Cyren, Cyrib, Cys1, Cysrt1, Cystm1, Cyth1, Cyth2, Cyth3, Cyth4, Czib, D16Ertd472e,
D17H6S53E, D2hgdh, D3Ertd751e, D430041D05Rik, D5Ertd579e, D630045J12Rik, D830039M14Rik, D8Ertd738e, D930020B18Rik, D930048N14Rik, Daam1, Dab1, Dab2, Dab2ip, Dact1, Dact3, Dad1, Dag1, Dagla, Daglb, Dalrd3, Dap, Dap3, Dapk1, Dapk2,
Dapk3, Dapp1, Dars1, Dars2, Daxx, Dazap1, Dazap2, Dbf4, Dbi, Dbil5, Dbn1, Dbndd1, Dbndd2, Dbnl, Dbp, Dbr1, Dbt, Dcaf1, Dcaf10, Dcaf11, Dcaf12, Dcaf13, Dcaf15, Dcaf17, Dcaf4,
Dcaf5, Dcaf6, Dcaf7, Dcaf8, Dcakd, Dcbld1, Dcbld2, Dck, Dclk2, Dclk3, Dclre1a, Dclre1b, Dclre1c, Dcp1a, Dcp1b, Dcp2, Dcph1, Dcps, Dctd, Dctn1, Dctn2, Dctn3, Dctn4, Dctn5, Dctn6,
Dctpp1, Dcun1d1, Dcun1d2, Dcun1d3, Dcun1d4, Dcun1d5, Dcxr, Dda1, Ddah2, Ddb1, Ddb2, Ddc, Ddhd1, Ddhd2, Ddi2, Ddias, Ddit3, Ddit4, Ddost, Ddr1, Ddrgk1, Ddt, Ddx1, Ddx10, Ddx11,
Ddx18, Ddx19a, Ddx19b, Ddx20, Ddx21, Ddx23, Ddx24, Ddx25, Ddx27, Ddx31, Ddx39a, Ddx39b, Ddx3x, Ddx3y, Ddx4, Ddx41, Ddx42, Ddx43, Ddx46, Ddx47, Ddx49, Ddx50, Ddx51, Ddx52, Ddx54,
Ddx55, Ddx56, Ddx59, Ddx6, Deaf1, Decr1, Decr2, Dedd, Dedd2, Def6, Def8, Degs1, Degs2, Dek, Dele1, Dennd10, Dennd11, Dennd1a, Dennd1b, Dennd1c, Dennd2a, Dennd2c, Dennd2d, Dennd3, Dennd4a,
Dennd4b, Dennd4c, Dennd5a, Dennd6a, Dennd6b, Denr, Depdc1a, Depdc1b, Depdc5, Deptor, Derl1, Derl2, Derl3, Derpc, Des, Desi1, Desi2, Det1, Deup1, Dexi, Dffa, Dffb, Dgat1, Dgat2, Dgcr2,
Dgcr6, Dgcr8, Dgke, Dgkg, Dgki, Dgkq, Dgkz, Dglucy, Dguok, Dhcr24, Dhcr7, Dhdds, Dhdh, Dhfr, Dhodh, Dhps, Dhrs1, Dhrs11, Dhrs13, Dhrs3, Dhrs4, Dhrs7, Dhrs7b, Dhrs9, Dhtkd1,
Dhx15, Dhx16, Dhx29, Dhx30, Dhx32, Dhx33, Dhx34, Dhx35, Dhx36, Dhx37, Dhx38, Dhx40, Dhx57, Dhx58, Dhx8, Dhx9, Diablo, Diaph1, Diaph2, Diaph3, Dicer1, Dido1, Dimt1, Dio3, Dip2a,
Dip2b, Dipk1a, Dipk2a, Dis3, Dis3l, Dis3l2, Disp1, Disp2, Disp3, Dixdc1, Dkc1, Dlc1, Dld, Dlec1, Dlg1, Dlg3, Dlg4, Dlg5, Dlgap2, Dlgap3, Dlgap4, Dlgap5, Dll1, Dll3, Dlst,
Dlx1, Dlx2, Dlx3, Dlx4, Dmac1, Dmac2, Dmac2l, Dmap1, Dmbx1, Dmpk, Dmrta1, Dmtf1, Dmtn, Dmwd, Dmxl1, Dmxl2, Dna2, Dnaaf1, Dnaaf10, Dnaaf19, Dnaaf2, Dnaaf4, Dnaaf5, Dnah1, Dnah10,
Dnah17, Dnah6, Dnai1, Dnai2, Dnai3, Dnai4, Dnai7, Dnaja1, Dnaja2, Dnaja3, Dnaja4, Dnajb1, Dnajb11, Dnajb12, Dnajb13, Dnajb14, Dnajb2, Dnajb4, Dnajb5, Dnajb6, Dnajb9, Dnajc1, Dnajc10, Dnajc11, Dnajc12,
Dnajc13, Dnajc14, Dnajc15, Dnajc16, Dnajc17, Dnajc18, Dnajc19, Dnajc2, Dnajc21, Dnajc22, Dnajc24, Dnajc25, Dnajc27, Dnajc28, Dnajc3, Dnajc30, Dnajc4, Dnajc5, Dnajc6, Dnajc7, Dnajc8, Dnajc9, Dnal1, Dnal4, Dnali1,
Dnase1l1, Dnase2a, Dner, Dnhd1, Dnlz, Dnm1, Dnm1l, Dnm2, Dnmt1, Dnmt3a, Dnmt3b, Dnpep, Dnph1, Dnttip1, Dnttip2, Doc2g, Dock1, Dock10, Dock11, Dock2, Dock3, Dock4, Dock5, Dock6, Dock7,
Dock8, Dock9, Dohh, Dok1, Dok2, Dok3, Dok6, Dok7, Dolk, Dolpp1, Donson, Dop1a, Dop1b, Dot1l, Dpagt1, Dpcd, Dpep2, Dpep3, Dpf1, Dpf2, Dpf3, Dph1, Dph2, Dph3, Dph5,
Dph6, Dpm1, Dpm2, Dpm3, Dpp10, Dpp3, Dpp6, Dpp7, Dpp8, Dpp9, Dpy19l1, Dpy19l3, Dpy19l4, Dpy30, Dpysl2, Dpysl3, Dpysl5, Dqx1, Dr1, Dram1, Dram2, Drap1, Draxin, Drc10, Drc2,
Drc3, Drc4, Drc7, Drc8, Drg1, Drg2, Drgx, Drosha, Dsc2, Dscam, Dscaml1, Dsg2, Dsn1, Dst, Dstn, Dstyk, Dtd1, Dtd2, Dtl, Dtnb, Dtwd1, Dtwd2, Dtx1, Dtx2, Dtx3,
Dtx3l, Dtx4, Dtymk, Dus1l, Dus2, Dus3l, Dus4l, Dusp1, Dusp10, Dusp11, Dusp12, Dusp13, Dusp14, Dusp16, Dusp19, Dusp2, Dusp22, Dusp23, Dusp28, Dusp3, Dusp4, Dusp5, Dusp6, Dusp7, Dut,
Dux, Dvl1, Dvl2, Dvl3, Dxo, Dym, Dync1h1, Dync1i2, Dync1li1, Dync1li2, Dync2h1, Dync2i1, Dync2li1, Dynll1, Dynll2, Dynlrb1, Dynlrb2, Dynlt1, Dynlt2b, Dynlt4, Dyrk1a, Dyrk1b, Dyrk2, Dyrk3, Dyrk4,
Dzank1, Dzip1, Dzip3, E030030I06Rik, E130116L18Rik, E130208F15Rik, E2f1, E2f2, E2f3, E2f4, E2f5, E2f6, E2f7, E2f8, E4f1, Eaf1, Eaf2, Eapp, Ears2, Ebag9, Ebf4, Ebi3, Ebna1bp2, Ebp, Ebpl,
Ecd, Ece1, Ece2, Ech1, Echdc1, Echdc2, Echs1, Eci1, Eci2, Ecpas, Ecsit, Ect2, Eda, Edaradd, Edc3, Edc4, Edem1, Edem2, Edem3, Edf1, Edil3, Edn1, Edrf1, Eea1, Eed,
Eef1a1, Eef1akmt1, Eef1akmt2, Eef1akmt3, Eef1akmt4, Eef1b2, Eef1d, Eef1e1, Eef1g, Eef2, Eef2k, Eef2kmt, Eefsec, Eeig1, Eeig2, Eepd1, Efcab11, Efcab14, Efcab7, Efemp2, Efhb, Efhd2, Efl1, Efna1, Efna3
